ZSTK474
Homo sapiens, Harmonizome dataset DGIdb Drug Targets 2026

Link: https://dgidb.org/results?searchType=drug&searchTerms=ZSTK474
Set type: drug
Association: protein-drug associations by data aggregation and curation
Measurement: association by data aggregation

Genes (11):
PIK3R1 PIK3R5 PIK3R3 PIK3R2 PIK3CB PIK3CD PIK3CG PIK3CA JAK2 BRAF PTEN
